histone H4R3 demethylase activity
Danio rerio, Gene Ontology annotations

Catalysis of the removal of the methyl group from a modified arginine residue at position 3 of the histone H4 protein. This is a dioxygenase reaction that is dependent on Fe(II) and 2-oxoglutarate.

Identifier: GO:0033749
Synonyms: histone demethylase activity (H4-R3 specific); histone H4-methyl-arginine-3 demethylase activity; histone H4R3me demethylase activity
Parent terms: is a 2-oxoglutarate-dependent dioxygenase activity; is a histone H4 demethylase activity
Aspect: molecular function
Evidence codes: IBA biological aspect of ancestor; ISS sequence or structural similarity

Genes annotated directly (1):
- jmjd6 (jumonji domain containing 6, arginine demethylase and lysine hydroxylase): enables, ISS; IBA
